Organism: Homo sapiens
Source: DSigDB
Evidence: PubChem bioassay activity

Targets (26):
- CYP1A2 (cytochrome P450 family 1 subfamily A member 2)
- GMNN (geminin DNA replication inhibitor): Potency 2.9093 uM; Potency 10.0 uM
- CRHBP (corticotropin releasing hormone binding protein)
- BLM (BLM RecQ like helicase): Potency 28.1838 uM
- GLP1R (glucagon like peptide 1 receptor): Potency 2.8184 uM
- POLB (DNA polymerase beta): Potency 31.6228 uM
- KAT2A (lysine acetyltransferase 2A): Potency 12.5893 uM; Potency 28.1838 uM
- DRD1 (dopamine receptor D1)
- DRD2 (dopamine receptor D2)
- USP1 (ubiquitin specific peptidase 1): Potency 41.8398 uM; Potency 50.1187 uM
- CFTR (CF transmembrane conductance regulator)
- MC4R (melanocortin 4 receptor)
- PLA2G1B (phospholipase A2 group IB)
- PLK1 (polo like kinase 1): Potency 16.8336 uM
- FASN (fatty acid synthase): IC50 8.48 uM; IC50 10.1 uM
- USP2 (ubiquitin specific peptidase 2): Potency 6.5614 uM; Potency 7.0795 uM
- SMAD3 (SMAD family member 3): Potency 10.0 uM
- CYP3A4 (cytochrome P450 family 3 subfamily A member 4): Potency 19.9526 uM
- CRHR2 (corticotropin releasing hormone receptor 2)
- ATG4B (autophagy related 4B cysteine peptidase)
- WRN (WRN RecQ like helicase): Potency 50.1187 uM
- POLH (DNA polymerase eta): Potency 25.1189 uM; Potency 35.4813 uM
- POLK (DNA polymerase kappa): Potency 79.4328 uM; Potency 29.9349 uM
- IDH1 (isocitrate dehydrogenase (NADP(+)) 1): Potency 12.9953 uM
- CYP2C9 (cytochrome P450 family 2 subfamily C member 9): Potency 6.3096 uM
- POLI (DNA polymerase iota): Potency 28.1838 uM

Compound: MK-886
